Set: Dimaprit
Species: Homo sapiens
Database: Harmonizome dataset CTD Gene-Chemical Interactions
Description: An imidothiocarbamic ester that has formula C6H15N3S. (Chemical Entities of Biological Interest Ontology, CHEBI_81389)
Link: http://ctdbase.org/detail.go?type=chem&acc=D017259
Set type: chemical
Association: gene-chemical associations by manual literature curation
Measurement: association by literature curation

Genes (18):
IFNG, IL4, IL2, MYC, JUN, IL5, TNF, CD80, IL16, IL12A, IL18, NTF3, IL12B, FOS, ICAM1, IL10, CD14, HRH2
